PD231548
Homo sapiens, Probes & Drugs

Targets (4):
- THRB (thyroid hormone receptor beta): biochemical pActivity 4.9
- TP53 (tumor protein p53): biochemical pActivity 4.5
- MAPT (microtubule associated protein tau): biochemical pActivity 5.95
- RXFP1 (relaxin family peptide receptor 1): biochemical pActivity 4.4
